Set: Orbital area, medial part
Species: Mus musculus
Database: Enrichr library Allen Brain Atlas
Set type: genes expressed above or below the brain average in a brain structure
Resource: http://www.brain-map.org/

Up-regulated or higher (301):
Clnk, Rorc, Kank1, Clec1a, Lcn2, Slc22a4, Akap7, Ubd, Agr2, Srd5a2, Slc12a1, Ddx3y, Ccdc146, Atxn7l3b, Tarbp2, Osgepl1, Rnf138, Oip5, S100a6, Fer1l5, Gata5, Adam7, Mettl27, Tdrd6, Pglyrp3,
Neil2, Slc26a5, Kel, Pcdh10, OR4C45, Serpina12, Pcdha2, Nhlh1, Zmynd15, Lama4, Gdpd4, Clec4a2, Dok3, Obi1, Gabrr1, Zkscan14, Neurog2, Golga4, Man2b2, Tnnc1, E4f1, Slc5a8, Nbeal2, Ydjc, Ca1,
Il1rl2, Gp1bb, Slf1, Cdkn2a, Ppp1r35, Kcnb2, Lmln, C9ORF116, Fech, Susd5, Adam12, Slc7a7, Cr2, Gpr141, Zfp516, Slc22a2, Doc2a, Aldh3a1, C9ORF171, Utp15, Zfp36l2, Nudt15, Or52b2, Dntt, C1d,
Tbx22, Ankrd1, Wnt2, Nup210l, Ipo5, Dmac2l, Mst1, Ppp3r2, OR8H1, Msln, Ehf, Trim21, Trp53, Entpd8, Brdt, Asb15, Cdk15, Tmem240, Lrig3, Has2, Figla, Rpl7l1, Terb1, Slc13a2, Cox15,
Endog, Kbtbd12, Zfyve26, Pm20d2, Myocd, KIAA1324L, Zscan21, Dtna, Ptpn1, Smpx, Prss45, Sema4d, Gatc, Chrna1, Hoxb4, Gimap8, Nmb, Tnfaip2, Fzd6, Selp, Tm7sf3, Ccl5, Nlrp9b, Gstm1, OR7C1,
Aco1, ZNF14, Aipl1, Lipt1, Pnma5, Sack1b, Mmp21, Eapp, Ormdl1, Bak1, TAS2R10, Nubpl, Or10w1, Eri1, Rapsn, Arsi, Pum1, Csn2, Efna4, Fcer1g, Zfp786, Bivm, Echdc2, Sfrp4, Lyzl1,
Pot1a, Ube2e3, Fgfbp1, Grk5, Serpina5, Myh13, Eef1akmt2, Tfpi2, Tceal7, Spaca4, Igsf1, Tnf, Uxt, C3ORF67, Gjb4, Zfp354b, Ptprh, Snapc2, Polr1h, Fzd2, Nudt18, Or52i2, Arrdc5, Kiss1r, Armc2,
Myot, Bard1, Il1rn, Fbxl7, Tctn2, Nup205, Iqck, Nfkb2, SLCO1A2, Guf1, Bpi, Asb7, Ahctf1, Opn1mw, Ppara, Itln1, Kcng2, Gdf5, Nhlrc3, Capsl, Pcdha10, LTO1, Upf3b, Kiss1, Fcrl5,
Smndc1, Ankrd17, Prdm1, Gprc5a, Spata22, Or4q3, Tshr, Llph, Tmem229a, Ceacam20, Sec61b, Gng4, TTC30A, Usp37, C17ORF89, Pld4, Ap1m2, Gk5, Dnmt3l, Sh3tc2, Mctp1, Ube2e1, Ticam1, CLEC18B, F2rl2,
Gpr19, Klhl32, Frem2, Kank3, Adamts13, Kcnh6, Mtx2, Pcdh18, Tmprss15, Nudt16, Traf4, C14ORF180, Tmem40, Cst6, Gabrr2, Bmp2k, Prps1l1, Lrrc19, Epcam, Pnrc2, Zfyve21, Tmem54, Plpp7, Grk4, Dcst1,
Pbk, Best1, Ikzf4, Syf2, C1ORF52, C9ORF41, Rgs18, Agbl3, Ugt2a1, Ncapg2, Hephl1, Loxl4, Lgals12, Clec7a, Neu4, Hspg2, Dedd, Gemin6, Srd5a1, Cacng1, Bpifa2, Slc22a14, Serpina11, Krt36, Atg4a,
Plpp5, Fzd10, Atr, Tbk1, Galnt7, Cep170, Tulp3, Adgrf4, Tesk1, C5ORF45, Tes, Btnl2, Hrh1, Svop, Aldob, Kcnmb2, Zfp524, Dpp4, Ccnyl1, Crabp1, C1qtnf6, Ascc3, C1ORF106, Pcdhga11, Ciao2a,
Dpys

Down-regulated or lower (300):
Ucp3, Rps24, Nhs, Pno1, Timm8a1, Slain1, Lias, Med27, B3galt5, Siah3, Slc39a14, Rgs3, Stmn4, Ecel1, Phospho2, Slc22a5, Sema6d, Frrs1, Hmox2, Cct8, Mcam, Topbp1, ZNF777, Fgfr2, Sema6a,
Kif5b, KIAA0020, Ttc12, Nfkbie, Csrp1, Tmprss4, Lamtor2, Wnt1, Ppp1r14a, Nr1h3, Gjc3, Tbrg4, B3gnt5, Chrm2, P2ry1, Pmel, Myo1c, Padi6, Slc45a3, Plekhb1, Tnni1, Mag, Mbp, Ptafr, Rabl2,
Rars2, Tgif1, Itih3, Nup37, HIST1H2BI, Papln, Pnpla2, Tspan2, Ltb4r1, Sirt3, A2m, Map2k6, Gckr, Rhog, Fam111a, Neu2, Dpysl4, Igf2bp3, Map3k8, Cyp26b1, Gpld1, Cxcr6, Zfp512, Dach2, Cyp1a2,
Klhl8, Grhpr, Fnta, Golim4, Ptgir, Coq7, Optn, Pla2g7, Mog, Slc43a1, Pdcd2, Mrpl39, Wfdc9, St8sia6, Mab21l1, Clec4n, Galnt6, Lrig2, Slc2a4, Syt2, Faim, Mrps35, Pnck, Ddx39b, Zfp423,
C2cd2, Abhd14b, Klk4, Mc1r, Pdk3, Slco4a1, Mtrr, Fsd2, Klhl24, Dhrs3, Gucy2f, Isoc1, Wscd1, Ube2r2, Snrnp25, Krt27, P2rx5, Pde9a, Carhsp1, Pglyrp1, Ei24, Sigmar1, Aldh1l1, Calml4, Ca2,
Igf2bp1, Tnfrsf12a, Ciao1, Dcun1d1, Plaat3, Ptprcap, Blmh, Map3k6, Specc1, Inpp4b, Ndufv3, Osbpl6, Ap4b1, Fam199x, Ephb4, Pctp, Slc28a3, Ccdc137, Ptch1, Dtx3l, Cox16, Mastl, Rtp4, Jund, Unc5cl,
Kifc1, Plekhh1, Clic6, Cd82, Mettl6, Lrrc39, Orc3, Id4, Satl1, Tc2n, Arrdc1, Trim59, Yipf6, Rhod, Naaa, Cachd1, Gss, Pde3a, Edn3, Ccr7, SERPINB1, Lrpprc, Fhdc1, Bmp15, Tfap4,
Plk1, Ndrg1, Ctps1, Aspa, Cys1, Gpx1, Il6st, Sparc, Acta1, Slc38a1, Pomc, Anln, Nfkbib, Tmt1b, Slc17a6, Cenatac, Map4k2, Rtn2, Adm, Slc4a2, Nit2, Stard10, Wnt10b, Arhgef40, Fntb,
Rassf4, Rbms3, Pycr3, Slc38a4, Baz2b, Cox6b2, Rgs10, Tbx15, Exosc3, Duoxa1, Gltp, Cryab, Pou2af1, Stk26, Irf9, Tmem125, Xrcc6, Zcwpw2, Scx, Endod1, Zdhhc20, Rbm8a, Olfml2b, Slc25a33, Inpp5f,
Stmn3, Mobp, Pnpo, Lama1, ZNF35, Nudt12, Btd, Yipf2, Ece2, Hcn2, Pgm3, Ndufb5, Galr1, Habp2, Kif13b, Gatm, Fbn2, Hcrtr1, Rcan3, Pacs2, Nr1i3, Atic, Banf2, Bend6, Hmx3,
Aga, Sox10, Cdh23, Nsmaf, Znhit6, Frmd4b, Nek11, Unc5b, Ache, Crebl2, Plekha8, Sgo1, Cldn11, Ush1c, S100a16, Gfra1, Fcgbp, Mme, MGC50722, Pdlim2, Csrnp1, Mtmr10, Hgsnat, Cdkn2d, Plp1,
Sdr9c7, Ppox, Adipor2, Qdpr, KIAA2022, Olig1, Foxp3, Mex3a, Ddi2, Rnf128, Timp4, Cd209a, Ampd2, Gpr37, Pnpla7, Hook3, Dip2c, Itgb4, Vsx2, Gosr1, Hsd3b2, Ccdc127, Kcng4, Ttyh2, Nacc2
